Organism: Rattus norvegicus
Source: Rat Genome Database disease ontology annotations
Evidence codes: ISO sequence orthology

Genes annotated directly (1):
- Trim8 (tripartite motif-containing 8): ISO from OMIM; ISO from ClinVar PMID:23934111

Disease: Focal Segmental Glomerulosclerosis and Neurodevelopmental Syndrome
Characterized by global developmental delay and renal dysfunction manifest as proteinuria and nephrotic syndrome apparent from infancy or early childhood. Caused by heterozygous mutation in the TRIM8 gene on chromosome 10q24. (OMIM)
Identifier: DOID:9001434
Synonyms: FSGSNEDS; TRIM8-RELATED CONDITION
Parent terms: is a focal segmental glomerulosclerosis; is a Neurodevelopmental Disorders
